eye pigment granule organization (GO:0008057)
Homo sapiens, miEAA, GO Annotations indirect mature

microRNAs (12):
hsa-miR-1910-3p, hsa-miR-1972, hsa-miR-218-5p, hsa-miR-2682-5p, hsa-miR-296-3p, hsa-miR-34b-5p, hsa-miR-449c-5p, hsa-miR-4717-5p, hsa-miR-6511a-5p, hsa-miR-6808-5p, hsa-miR-6893-5p, hsa-miR-940
